# BRL50481

Organism: Homo sapiens
Source: DGIdb

Targets (4):
- ALDH1A1 (aldehyde dehydrogenase 1 family member A1): DTC
- ALOX15 (arachidonate 15-lipoxygenase): DTC
- PDE7A (phosphodiesterase 7A): inhibitor; GuideToPharmacology
- PDE7B (phosphodiesterase 7B): inhibitor; GuideToPharmacology
